Organism: Homo sapiens
Source: Harmonizome dataset HMDB Metabolites of Enzymes
Set type: metabolite
Association: protein-metabolite associations by manual literature curation
Measurement: association by literature curation

Genes (7):
- ADRA1A (adrenoceptor alpha 1A)
- HTR1A (5-hydroxytryptamine receptor 1A)
- HTR2A (5-hydroxytryptamine receptor 2A)
- SLC22A1 (solute carrier family 22 member 1)
- DRD1 (dopamine receptor D1)
- DRD2 (dopamine receptor D2)
- ADRA1B (adrenoceptor alpha 1B)

Set: Thioproperazine
Link: http://www.hmdb.ca/metabolites/HMDB15559
